Nuocytes
Homo sapiens, Enrichr library PanglaoDB Augmented 2021

Set type: marker genes of a cell type
Resource: https://panglaodb.se/

Genes (110):
- TRAV8-4 (T cell receptor alpha variable 8-4)
- TRAV8-2 (T cell receptor alpha variable 8-2)
- TRAV12-3 (T cell receptor alpha variable 12-3)
- GATA3 (GATA binding protein 3)
- TRBV7-9 (T cell receptor beta variable 7-9)
- TRGV10 (T cell receptor gamma variable 10 (non-functional))
- SELL (selectin L)
- TOMM20P2 (TOMM20 pseudogene 2)
- CD3E (CD3 epsilon subunit of T-cell receptor complex)
- TRAV12-1 (T cell receptor alpha variable 12-1)
- TRBV19 (T cell receptor beta variable 19)
- GBP5 (guanylate binding protein 5)
- FASLG (Fas ligand)
- RORA (RAR related orphan receptor A)
- CD48 (CD48 molecule)
- CTLA4 (cytotoxic T-lymphocyte associated protein 4)
- P2RY10 (P2Y receptor family member 10)
- ITK (IL2 inducible T cell kinase)
- TRBV29-1 (T cell receptor beta variable 29-1)
- CD3D (CD3 delta subunit of T-cell receptor complex)
- TRBV7-2 (T cell receptor beta variable 7-2)
- ZAP70 (zeta chain of T cell receptor associated protein kinase 70)
- TRAV21 (T cell receptor alpha variable 21)
- TRBV5-1 (T cell receptor beta variable 5-1)
- TAGAP (T cell activation RhoGTPase activating protein)
- TRBV6-1 (T cell receptor beta variable 6-1)
- GIMAP8 (GTPase, IMAP family member 8)
- TRAV14DV4 (T cell receptor alpha variable 14/delta variable 4)
- TNFSF8 (TNF superfamily member 8)
- GZMB (granzyme B)
- IL7R (interleukin 7 receptor)
- CD28 (CD28 molecule)
- SH2D1A (SH2 domain containing 1A)
- CD96 (CD96 molecule)
- PRF1 (perforin 1)
- CD69 (CD69 molecule)
- SIRPG (signal regulatory protein gamma)
- TRAC (T cell receptor alpha constant)
- CD40LG (CD40 ligand)
- ICOS (inducible T cell costimulator)
- TRAV13-2 (T cell receptor alpha variable 13-2)
- TRAV19 (T cell receptor alpha variable 19)
- GVINP1 (GTPase, very large interferon inducible pseudogene 1)
- TRBV7-8 (T cell receptor beta variable 7-8)
- PYHIN1 (pyrin and HIN domain family member 1)
- CD2 (CD2 molecule)
- CYTIP (cytohesin 1 interacting protein)
- IL2RA (interleukin 2 receptor subunit alpha)
- TRAV25 (T cell receptor alpha variable 25)
- IL17RB (interleukin 17 receptor B)
- GIMAP4 (GTPase, IMAP family member 4)
- TRAV8-3 (T cell receptor alpha variable 8-3)
- TRBC1 (T cell receptor beta constant 1)
- IL18RAP (interleukin 18 receptor accessory protein)
- TRAV4 (T cell receptor alpha variable 4)
- PTPRC (protein tyrosine phosphatase receptor type C)
- IL13 (interleukin 13)
- UBASH3A (ubiquitin associated and SH3 domain containing A)
- TRAV16 (T cell receptor alpha variable 16)
- GIMAP7 (GTPase, IMAP family member 7)
- TRAV17 (T cell receptor alpha variable 17)
- BCL11B (BCL11 transcription factor B)
- CRLF2 (cytokine receptor like factor 2)
- GIMAP6 (GTPase, IMAP family member 6)
- CD247 (CD247 molecule)
- IL33R (interleukin 33 receptor)
- GZMH (granzyme H)
- GIMAP5 (GTPase, IMAP family member 5)
- TRAV8-6 (T cell receptor alpha variable 8-6)
- TRAV2 (T cell receptor alpha variable 2)
- TRBV6-5 (T cell receptor beta variable 6-5)
- TIGIT (T cell immunoreceptor with Ig and ITIM domains)
- IFNG (interferon gamma)
- TRAV9-2 (T cell receptor alpha variable 9-2)
- ARG1 (arginase 1)
- ZNF831 (zinc finger protein 831)
- TRAV26-1 (T cell receptor alpha variable 26-1)
- CCR4 (C-C motif chemokine receptor 4)
- TRAT1 (T cell receptor associated transmembrane adaptor 1)
- CD8B (CD8 subunit beta)
- TRBC2 (T cell receptor beta constant 2)
- GIMAP1 (GTPase, IMAP family member 1)
- SLAMF1 (signaling lymphocytic activation molecule family member 1)
- GZMK (granzyme K)
- JAML (junction adhesion molecule like)
- TBX21 (T-box transcription factor 21)
- CD5 (CD5 molecule)
- TRAV29DV5 (T cell receptor alpha variable 29/delta variable 5)
- GPR171 (G protein-coupled receptor 171)
- TRAV13-1 (T cell receptor alpha variable 13-1)
- CD6 (CD6 molecule)
- THEMIS (thymocyte selection associated)
- PTGDS (prostaglandin D2 synthase)
- TRBV2 (T cell receptor beta variable 2)
- GZMA (granzyme A)
- TRBV20-1 (T cell receptor beta variable 20-1)
- CD3G (CD3 gamma subunit of T-cell receptor complex)
- TRAV23DV6 (T cell receptor alpha variable 23/delta variable 6)
- GNLY (granulysin)
- IL2RB (interleukin 2 receptor subunit beta)
- SLAMF6 (SLAM family member 6)
- GPR174 (G protein-coupled receptor 174)
- CXCR3 (C-X-C motif chemokine receptor 3)
- TRBV18 (T cell receptor beta variable 18)
- KLRB1 (killer cell lectin like receptor B1)
- TRAF3IP3 (TRAF3 interacting protein 3)
- IL5 (interleukin 5)
- TRBV3-1 (T cell receptor beta variable 3-1)
- TRAV12-2 (T cell receptor alpha variable 12-2)
- CYLD (CYLD lysine 63 deubiquitinase)
